PLK1 messenger RNA (PLK1 mRNA)
Therapeutic Target Database, clinical trial target

Gene: PLK1
Synonyms: Serine/threonine-protein kinase PLK1 (mRNA); Serine/threonine-protein kinase 13 (mRNA); Serine-threonine protein kinase 13 (mRNA); STPK13 (mRNA); Plk1 (mRNA); PLK-1 (mRNA); PLK (mRNA); Mitoticserine-threonine kinase polo-like kinase 1 (mRNA)
Class: mRNA target
EC number: EC 2.7.11.21
Function: Polo-like kinase proteins acts by binding and phosphorylating proteins are that already phosphorylated on a specific motif recognized by the POLO box domains. Phosphorylates BORA, BUB1B/BUBR1, CCNB1, CDC25C, CEP55, ECT2, ERCC6L, FBXO5/EMI1, FOXM1, KIF20A/MKLP2, CENPU, NEDD1, NINL, NPM1, NUDC, PKMYT1/MYT1, KIZ, PPP1R12A/MYPT1, PRC1, RACGAP1/CYK4, SGO1, STAG2/SA2, TEX14, TOPORS, p73/TP73, TPT1, WEE1 and HNRNPU. Plays a key role in centrosome functions and the assembly of bipolar spindles by phosphorylating KIZ, NEDD1 and NINL. NEDD1 phosphorylation promotes subsequent targeting of the gamma-tubulin ring complex (gTuRC) to the centrosome, an important step for spindle formation. Phosphorylation of NINL component of the centrosome leads to NINL dissociation from other centrosomal proteins. Involved in mitosis exit and cytokinesis by phosphorylating CEP55, ECT2, KIF20A/MKLP2, CENPU, PRC1 and RACGAP1. Recruited at the central spindle by phosphorylating and docking PRC1 and KIF20A/MKLP2; creates its own docking sites on PRC1 and KIF20A/MKLP2 by mediating phosphorylation of sites subsequently recognized by the POLO box domains. Phosphorylates RACGAP1, thereby creating a docking site for the Rho GTP exchange factor ECT2 that is essential for the cleavage furrow formation. Promotes the central spindle recruitment of ECT2. Plays a central role in G2/M transition of mitotic cell cycle by phosphorylating CCNB1, CDC25C, FOXM1, CENPU, PKMYT1/MYT1, PPP1R12A/MYPT1 and WEE1. Part of a regulatory circuit that promotes the activation of CDK1 by phosphorylating the positive regulator CDC25C and inhibiting the negative regulators WEE1 and PKMYT1/MYT1. Also acts by mediating phosphorylation of cyclin-B1 (CCNB1) on centrosomes in prophase. Phosphorylates FOXM1, a key mitotic transcription regulator, leading to enhance FOXM1 transcriptional activity. Involved in kinetochore functions and sister chromatid cohesion by phosphorylating BUB1B/BUBR1, FBXO5/EMI1 and STAG2/SA2. PLK1 is high on non-attached kinetochores suggesting a role of PLK1 in kinetochore attachment or in spindle assembly checkpoint (SAC) regulation. Required for kinetochore localization of BUB1B. Regulates the dissociation of cohesin from chromosomes by phosphorylating cohesin subunits such as STAG2/SA2. Phosphorylates SGO1: required for spindle pole localization of isoform 3 of SGO1 and plays a role in regulating its centriole cohesion function. Mediates phosphorylation of FBXO5/EMI1, a negative regulator of the APC/C complex during prophase, leading to FBXO5/EMI1 ubiquitination and degradation by the proteasome. Acts as a negative regulator of p53 family members: phosphorylates TOPORS, leading to inhibit the sumoylation of p53/TP53 and simultaneously enhance the ubiquitination and subsequent degradation of p53/TP53. Phosphorylates the transactivation domain of the transcription factor p73/TP73, leading to inhibit p73/TP73-mediated transcriptional activation and pro-apoptotic functions. Phosphorylates BORA, and thereby promotes the degradation of BORA. Contributes to the regulation of AURKA function. Also required for recovery after DNA damage checkpoint and entry into mitosis. Phosphorylates MISP, leading to stabilization of cortical and astral microtubule attachments required for proper spindle positioning. Together with MEIKIN, acts as a regulator of kinetochore function during meiosis I: required both for mono-orientation of kinetochores on sister chromosomes and protection of centromeric cohesin from separase-mediated cleavage. Phosphorylates CEP68 and is required for its degradation. Regulates nuclear envelope breakdown during prophase by phosphorylating DCTN1 resulting in its localization in the nuclear envelope. Phosphorylates the heat shock transcription factor HSF1, promoting HSF1 nuclear translocation upon heat shock. Phosphorylates HSF1 also in the early mitotic period; this phosphorylation regulates HSF1 localization to the spindle pole, the recruitment of the SCF(BTRC) ubiquitin ligase complex induicing HSF1 degradation, and hence mitotic progression. Regulates mitotic progression by phosphorylating RIOK2. Serine/threonine-protein kinase that performs several important functions throughout M phase of the cell cycle, including the regulation of centrosome maturation and spindle assembly, the removal of cohesins from chromosome arms, the inactivation of anaphase-promoting complex/cyclosome (APC/C) inhibitors, and the regulation of mitotic exit and cytokinesis.

Drugs by highest clinical status
Phase 1/2: TKM-PLK1
